Organism: Homo sapiens
Source: Harmonizome dataset TargetScan Predicted Conserved microRNA Targets
Set type: microRNA
Association: target gene-microRNA associations predicted using conserved miRNA seed sequences
Measurement: association by computational motif search

Genes (190):
TTC39A, ASPHD2, KCTD15, TRABD, LMLN, GABARAPL2, RNF141, ENKUR, ZNFX1, FOXM1, CELF6, EDN3, FBXW2, HNRNPUL2, CCDC34, PRTG, GTF3C2, CLMP, KCNK10, VPS37D, TENM1, MED15, ENO1, CEP20, VPS13C,
USF3, FRMD3, CLIC2, FIZ1, GPR37L1, NOTCH2NLA, ZBTB18, RYBP, HOXC10, GAREM1, SPRY3, PLEKHH2, ZFYVE1, COPS2, HAPLN4, MYOG, KDM4A, MXRA7, MYO5A, HIPK2, TTC9, MCMBP, ERMN, NETO1, PI4KB,
SUPT16H, MORN4, USP54, BMP7, SAP30L, NSFL1C, SCYL3, KIT, ZEB1, PARP8, ZEB2, PAPPA, ZFP36L1, SCN3B, AP3M2, APOO, ANKRD28, CLCN6, PRPS1, KIAA1210, KANK1, C11orf91, TOR1AIP1, SYT2, PPP1R3A,
MAP2K7, KMT2C, ULK2, ADAM12, GRM5, ARHGAP20, SMCHD1, SATB1, RNF220, PLEKHA6, C3orf38, UNC5B, CPSF2, PDXK, TCF4, ZNF449, FBXO21, PHACTR2, UBE2Z, EFHD2, SPOCK1, GAS2L1, ATXN1L, HTR2C, PDE5A,
EYA3, PEG3, CLDN2, RAVER2, CBX5, MYCBP, FBXO28, CNTNAP2, ELF2, UQCRB, CLVS1, COL5A3, ERO1B, NEK9, MYH10, GNB1, WNT2B, ZNRF3, HOXC4, TBX15, BAZ2B, KLHL24, ZDHHC21, GAB1, RNF34,
TANC2, RBM15B, RASAL2, LRRC8A, AKT3, HEXIM1, ETV6, LHFPL3, FNDC5, ACAP2, ELAVL2, TET1, KCTD7, CTNS, TNRC6B, ATXN1, KPNA1, RORA, CYLD, TFDP2, RASGEF1A, UBE2L3, PAQR3, SLC4A8, DLG2,
GGA2, MBNL1, MTMR3, ZNF618, LIMCH1, TLL1, MAP3K2, RAP1GAP2, ZNF609, HNRNPU, PHC3, ABR, GXYLT1, BSDC1, POU2F1, SLC6A1, SSR1, CGGBP1, KCNJ12, COX15, ARFGEF2, PDK3, PTGS1, STRN, FREM2,
TRAF3, AMER1, ZNRF1, HELZ, KCNN3, PDE4D, NUFIP2, CCSAP, SH3TC2, CREB3L2, SH3PXD2A, HS6ST3, PDPK1, PALM2AKAP2, PPP1R16B

Gene list: hsa-miR-4521
Link: http://www.targetscan.org/cgi-bin/targetscan/vert_70/targetscan.cgi?mirg=hsa-miR-4521
